Gene list: segmentation (GO:0035282)
Species: Drosophila melanogaster
Database: FlyEnrichr library GO Biological Process 2018
Set type: genes annotated to a Gene Ontology biological process

Genes (46):
kis, rump, Kr, ems, slp1, hh, hry, pnr, odd, Chi, HDAC1, vvl, Mgat1, sob, eve, Gug, nanos, Cdk4, dome, Acsl, Egfr, hop, SelG, upd1, bun,
ci, en, oc, hb, hth, Hakai, cnc, D, ftz, smo, Mad, kni, aub, cni, Stat92E, Doa, lab, cad, brat, osk, kn
